# GOBP_REGULATION_OF_DOPAMINE_UPTAKE_INVOLVED_IN_SYNAPTIC_TRANSMISSION

Organism: Mus musculus
Source: MSigDB 2026.2.Mm, GO biological process

regulation of dopamine uptake involved in synaptic transmission

Members (6):
Drd2, Gdnf, Nat8l, Rab3b, Snca, Tor1a

Exact source: GO:0051584
